Organism: Drosophila melanogaster
Source: FlyBase phenotype annotations (phenotypic class, or the anatomical structure affected)

Genes whose perturbation gives this phenotype (3):
- brk (brinker): brk<M68> PMID:12117808
- chn (charlatan): chn<ECJ1> PMID:15703278
- gcm (glial cells missing): gcm<ΔP1> PMID:11783993

Phenotype: embryonic abdominal ventral sensory organ precursor cluster group
Any embryonic ventral sensory organ precursor cluster group (FBbt:00059198) that is part of some abdominal segment (FBbt:00000021).
Identifier: FBbt:00001220
Parent terms: is a embryonic ventral sensory organ precursor cluster group; part of embryonic abdominal segment
